Structure: ABarpaapp
Species: Caenorhabditis elegans
Database: Alliance of Genome Resources curated wild-type expression
Description: embryonic cell
Identifier: WBbt:0006620
Parent terms: is a embryonic cell

Genes expressed here (3):
- hlh-2 (Helix-loop-helix protein hlh-2): (Nematoda Life Stage, immunohistochemistry) PMID:9187144
- elt-6 (Transcription factor elt-6): (Nematoda Life Stage, in situ reporter) PMID:11532911
- egl-18 (Putative transcription factor egl-18): (Nematoda Life Stage, in situ reporter) PMID:11532911
